# GO0004300 enoyl coa hydratase activity

Organism: Homo sapiens
Source: miEAA, miRWalk GO mature

microRNAs (17):
hsa-miR-9-5p, hsa-miR-99a-5p, hsa-miR-193b-3p, hsa-miR-421, hsa-miR-1-3p, hsa-miR-484, hsa-miR-1226-3p, hsa-let-7b-5p, hsa-miR-15b-5p, hsa-miR-124-3p, hsa-miR-877-3p, hsa-miR-92a-3p, hsa-miR-186-5p, hsa-miR-152-3p, hsa-miR-1229-3p, hsa-miR-183-5p, hsa-miR-615-3p
